Organism: Mus musculus
Source: MSigDB 2026.2.Mm, Mammalian Phenotype Ontology

Members (26):
- Arsb (arylsulfatase B)
- Arsg (arylsulfatase G)
- Arsk (arylsulfatase K)
- Aspn (asporin)
- Atp7b (ATPase, copper transporting, beta polypeptide)
- B3gat3 (beta-1,3-glucuronyltransferase 3)
- Chst14 (carbohydrate sulfotransferase 14)
- Chst5 (carbohydrate sulfotransferase 5)
- Col2a1 (collagen, type II, alpha 1)
- Csgalnact1 (chondroitin sulfate N-acetylgalactosaminyltransferase 1)
- Cybb (cytochrome b-245, beta polypeptide)
- Eif2b5 (eukaryotic translation initiation factor 2B, subunit 5 epsilon)
- Esr2 (estrogen receptor 2 (beta))
- Fgf9 (fibroblast growth factor 9)
- Galns (galactosamine (N-acetyl)-6-sulfatase)
- Golgb1 (golgin B1)
- Gusb (glucuronidase, beta)
- Hgsnat (heparan-alpha-glucosaminide N-acetyltransferase)
- Hyal1 (hyaluronoglucosaminidase 1)
- Hyal2 (hyaluronoglucosaminidase 2)
- Ids (iduronate 2-sulfatase)
- Idua (iduronidase, alpha-L)
- Sim2 (single-minded family bHLH transcription factor 2)
- Slc35a3 (solute carrier family 35 (UDP-N-acetylglucosamine (UDP-GlcNAc) transporter), member 3)
- Stab2 (stabilin 2)
- Wrn (Werner syndrome RecQ like helicase)

Gene list: MP_ABNORMAL_GLYCOSAMINOGLYCAN_LEVEL
any change in the amount of glycosaminoglycan, including chondroitin sulfate, dermatan sulfate, keratan sulfate, heparin sulfate, heparin, and/or hyaluronan and other long unbranched polysaccharides consisting of a repeating disaccharide unit
Exact source: MP:0011475
